Disease: Hereditary hyperferritinemia-cataract syndrome
Species: Homo sapiens
Database: Orphanet rare diseases and associated genes
Description: A rare genetic disease characterized by the association of early onset cataract with persistently raised plasma ferritin concentrations in the absence of iron overload.
Identifier: ORPHA:163
Parent terms: is a Disorder of iron metabolism and transport; is a Syndromic genetic cataract; is a Syndromic cataract

Associated genes (1):
- FTL (ferritin light chain): disease-causing germline mutation(s) (gain of function), PMID:10759702
